Organism: Homo sapiens
Source: ChEA3 tissue library, fibroblast
Content: genes co-expressed with the factor in samples of this tissue

Co-expressed genes (300):
ZFR2, MARCKSL1P2, SHF, NCKAP1L, ARGFXP1, H4C1, ZNF781, SBK1, GTF2IRD2, TSPAN10, TMEM120B, DDX25, ODAD1, YEATS2, AMT, OR51E2, OSBPL10, TTI2, ZNF3, PRR36, ANKRD30B, AZU1, RNF44, U91328.2, CD6,
EHMT1, H2BC3, WNK2, PTCH1, HSD11B2, EPHX3, VANGL2, SINHCAF, ZGLP1, NPHP1, AC098614.2, ISCA1, GRIK5, PAIP2B, RBPMS2, GPR137C, ATG16L2, E2F3P2, LINGO1, TUBD1, ST8SIA1, C13orf42, CACNG5, ATP5PD, CCL16,
KCNQ2, H4C13, PRSS8, ZNF835, IGDCC3, GREB1, SYT6, EFCAB12, ACSF2, ARGFX, NASP, CCDC24, VRTN, ADD2, LAIR1, RND2, CLDN6, ACOXL, LNX2, LGR6, H2AC12, AC111200.2, KIAA0586, ATXN3, SULT1C2,
PCDHGB8P, SLFN13, F11, XYLT2, LRRN1, CAMKV, PRKCG, PLEKHG4B, CRIPTO, H2AC7, CYP2S1, LARGE2, UGT3A2, IGLON5, HCN4, NKAIN1, SCGB3A2, SLC28A2, ADCY2, VENTX, PTPRZ1, KCNMB4, RTCA, GPR4, SLC7A3,
PHF21B, TERF1, SLC24A4, CALB1, PHC1, ALPL, CGN, ZIC2, DENND1C, LRRK1, PTCH2, EPCAM, FGFR2, PALM3, CDH3, SLC1A6, GABRB3, SLC16A10, MYCN, H4C9, CACNA2D2, SEMA4D, GPC4, ARID3B, GRM4,
CNMD, DDX19A, RAB11FIP4, COL26A1, CRABP1, ZNF90P3, F11R, DNAL1, CDH1, H4C16, HS3ST2, SPIB, PCDH1, GLDC, MAL2, PFAS, KDF1, H2BC20P, PROM1, EPHA1, ABHD12B, GABRP, SYT13, MATCAP2, HAS3,
ESRP2, DACT3, LSR, GSTO2, NMRK2, H2BC2P, PLEKHG6, ZSCAN10, DAGLB, SIAE, CBX2, NECTIN1, S1PR3, TEDDM1, FGFBP3, SCG3, YBX2, KRTCAP3, SMPDL3B, EIF4E1B, MUC3A, SALL4, SGSM2, OPTC, HHLA1,
AIF1L, KLHL2, FOXH1, CBLC, CACNG7, SPINT1, LCK, MAP3K11, ZNF277, WDR31, RAB25, ZSCAN5A, TSTD1, ESRP1, H4C2, C20orf144, RAB37, PHC1P1, IGSF9, KY, DPP9, AP1M2, COBL, CHAF1B, BLTP3A,
BRIX1, TCF15, CHST4, ADGRD2, EPHA3, JPH1, IQGAP2, TMEM125, NPAP1P3, SYT3, SCNN1A, KRTAP13-4, ZNF500, KCNK5, COL9A3, TMEM278, PRMT7, MEX3A, TNFRSF8, CRIP3, USP44, CLDN7, SLC7A8, GRAMD4P5, IGSF9B,
TENT5B, LY6L, RCOR2, H2AC2P, SEPHS1, C6orf132, GDPD2, LASP1NB, LHFPL4, BCL9, PDZD4, ANO9, ACTN3, ANKRD62, EPHB4, FOXR2, NDRG3, RP11-547M24.1, DAND5, NOX5, SALL2, H2BC7, FKRP, KIR2DL2, PGPEP1,
ANKZF1, RBM47, PLCD4, TMEM107, HPN, ADGRF1, L1TD1, ADGRG5, PRSS50, NLGN4X, PIF1, GH2, CDK18, TDRP, SCLY, DNAI4, ZIC3, GTF3C5, GALNT17, NUGGC, H4C11, AASS, PROKR2, PRSS45P, CGNL1,
ZNF623, JARID2, H3C13, AC011515.2, CCDC88C, GAL3ST3, KRTAP10-2, SORL1, DSG2, SMARCC1, LIN28B, INMT, SOX13, APELA, SYNGAP1, VASH2, PRSS46P, PRDM14, GCNT2, TMEM114, IGSF21, H2AC15, IGF2BP1, WFDC2, CTD-2369P2.10

Transcription factor: TCF7L1 (transcription factor 7 like 1)
